Organism: Homo sapiens
Source: ChEA3 tissue library, upper GI
Content: genes co-expressed with the factor in samples of this tissue

Co-expressed genes (300):
AC129778.2, ZNRF2P2, SLC5A10, PRIM2, TAOK1, ABCB4, HAPSTR1, LIMD1, BDNF, AC090958.5, RP11-15B17.2, INHCAP, CASP8AP2, DNM1P51, CHFR, MTRF1LP1, RP11-348H3.2, CHCHD2P3, TUBBP9, RP11-507K12.1, RP11-453E17.3, RP11-697N18.3, VPS11, RP11-64C12.3, GLUD2,
IDO1, CH17-13I23.3, R3HDM2, RP11-366M4.17, RPL23AP34, CCDC196, BMS1P7, RP11-407P15.1, RP11-315D16.2, SPNS1, SULT1A3, RP1-140K8.2, SEPTIN7P6, RP11-346J10.2, RP11-1280N14.3, SCIMP, CCPG1, H2BP2, ARHGEF25, RPL5P7, RP11-605P22.1, RP11-119D9.4, AGAP10P, YTHDF3, CRP,
CSPG4P13, PKD1L3, RP11-343C2.9, LRRC37A15P, AC004381.8, TRGV3, ST3GAL1P1, RP11-551L14.8, STRIP1, MTND1P15, RP13-210D15.9, RSU1P3, RDH16, POLR1HASP, TTN, KCNA5, FAM238A, NOS2, MEI4, AC007228.8, RP5-1065J22.4, AF001550.9, HAUS5, RNASE2, CCDC183,
UBE2L2, C3orf85, CCDC179, RP11-184J23.2, BMS1P21, RP11-23J9.7, SPDYE18, SERTM2, KRT8P47, ZNF550, KRTAP5-2, SUZ12P1, DPYS, RP11-100G15.12, ANKRD20A17P, RP11-495P10.10, AC010642.2, PRSS51, AP005242.1, FAM90A12, TRGV2, RP3-465N24.5, RP11-454P7.3, RNY4P13, OR6F1,
RP3-511B24.5, RP11-815J4.6, PGBD4P3, ANTXRLP1, RP11-403I13.4, RP11-84A14.6, PDZK1P1, RP11-402G3.3, CCND2P1, HPD, TMSB4XP6, MYBPC1, NBPF5P, SIGLEC22P, DDIT4L, RPSAP65, OR5BK1P, HHATL, DPPA2P4, ORM1, UMOD, AC007272.3, DEFB109B, RP11-369J21.13, GPR79P,
CTD-2285G11.1, RP11-69H7.2, TRIM17, RP11-403F21.4, ACOT6, WHR1B, RP11-141C7.5, HSD3BP5, CH17-478G19.2, RP11-1036E20.7, DRC11L, CYP4A26P, OOSP1, PPP1R2P1, CTD-2547E10.6, OR7E28P, RBMY2CP, RBMY2DP, PARGP1, RP11-403I13.9, AC098826.5, RBMY2BP, TRGV1, KRT18P60, AC003958.1,
KRT41P, RP11-23J9.6, RP11-96A1.4, TRBV27, CEACAM20, AQP2, FPGT-TNNI3K, RP11-1221G12.2, IGHGP, CYP2G1P, C1QTNF3-AMACR, RP6-24A23.6, ENPP7P2, OR5BT1P, AC007389.1, AL365273.1, HMGN2P38, ANTXRL, RP11-193F5.4, RP11-15B24.3, SAA4, XX-FW81066F1.2, AP002884.2, CLDN34, ADAM21,
RP11-885B4.2, RP11-132M7.2, RP11-702H23.2, FGL1, RP11-231I13.2, PRAC2, RP11-58C22.1, RP11-645C24.4, C5orf67, AC114737.3, OR6E1P, AC096579.13, C3orf80, FRG2KP, MT1DP, MRPS6P2, AL450992.6, OR52V1P, MED28P7, GRIFIN, RP5-1173I20.1, TSSK2, RP11-274B21.13, TUBA3E, RP11-55J15.2,
LDC1P, PCBP2P1, SFTA3, PARP4P3, CTD-2313N18.7, BPIFB9P, HNRNPA1P7, IMPA1P1, RP11-508N22.9, RP11-119F19.4, RP11-403P17.5, RP11-392E22.5, TSSK1B, ACSM5, RP11-236F9.2, AC131097.4, C8B, REG3G, RP11-303G3.6, RP11-690I21.3, RP11-741G21.1, SNX18P26, UBE2L4, AGAP13P, IGKJ2,
XXBAC-BPG32J3.20, SAA2-SAA4, RAB40AL, ZP3RP, IFITM4P, CSPG4P11, RP11-157L3.6, HCG22, RP1-172N19.1, HMGN2P27, NUP210P3, PFN1P10, SYT14P1, TRGV4, IGKV2D-28, CTC-250P20.2, BP-21264C1.1, MYH7, AC027682.1, OR1H1P, GCSHP3, CYP4F25P, CPO, BP-2171C21.2, RP11-262H14.11,
CATSPERZ, IGKJ1, RP13-210D15.4, RP11-402G3.5, MAGEB17, RP11-265D19.6, AC018804.6, AC073464.7, CACNA1S, AKR1C8, LVRN, AC055876.1, XXBAC-BPG181B23.6, RBMY2AP, NUS1P2, RP11-119J18.1, AC144568.4, RPL29P23, OR8T1P, UBE2Q2P11, VXN, MT1CP, RP11-848G14.2, RPL23AP1, RP11-12A20.11,
RP11-73B2.6, TPBGL, ZNF518A, NBPF7P, BMS1P3, RP11-192N10.2, KRT37, GS1-259H13.13, RP11-440I14.4, RP13-228J13.10, RBBP4P2, RP11-81A22.5, OR2C3, SIGLEC6, RP11-404P21.9, HMGN2P28, ENPP7P4, ZBTB32, RP11-613H2.1, RP11-506K19.1, ANKRD18CP, IGKV1D-33, PSPC1P1, ZNF705EP, AC010547.9

Transcription factor: ZNF525 (zinc finger protein 525)
